# nerve maturation

Organism: Mus musculus
Source: Gene Ontology annotations
Aspect: biological process
Evidence codes: IMP mutant phenotype

A developmental process, independent of morphogenetic (shape) change, that is required for a nerve to attain its fully functional state.

Genes annotated directly (1):
- Dag1 (dystroglycan 1): involved in, IMP PMID:12797959

Further genes annotated to more specific terms (3):
Cngb1 Npr2 Slc24a4

Identifier: GO:0021682
Parent terms: is a anatomical structure maturation; part of nerve development
Child terms with annotated genes: cranial nerve maturation (3)
